Disease: Drug-Induced Immune Thrombocytopenia
Species: Mus musculus
Database: Rat Genome Database disease ontology annotations
Description: The development of thrombocytopenia, as a result of the medicinal administration of a drug.
Identifier: DOID:9004593
Synonyms: DIIT; DITP; Drug-induced ITP; Drug-induced Thrombocytopenia; Drug-induced thrombocytopenic purpura
Parent terms: is a acquired thrombocytopenia; is a Thrombocytopenic Purpura
Child terms with annotated genes: Heparin-induced Thrombocytopenia (2)
Evidence codes: IMP mutant phenotype; ISO sequence orthology

Genes annotated directly (8):
- Gstm1 (glutathione S-transferase, mu 1): susceptibility, ISO PMID:19786980 | treatment, ISO PMID:20303013
- Il1b (interleukin 1 beta): treatment, ISO PMID:1331350
- Pf4 (platelet factor 4): treatment, ISO PMID:31863655
- Il1a (interleukin 1 alpha): treatment, ISO PMID:7666093; ISO PMID:8151314
- Gstt1 (glutathione S-transferase, theta 1): treatment, ISO PMID:20303013
- Abcc2 (ATP-binding cassette, sub-family C member 2): susceptibility, ISO PMID:20943283
- Pecam1 (platelet/endothelial cell adhesion molecule 1): ISO PMID:10942385 | severity, IMP PMID:17234740
- Dpyd (dihydropyrimidine dehydrogenase): treatment, ISO PMID:19473056; ISO PMID:23064955

Further genes annotated to more specific terms (2):
- Fcgr4 (Fc receptor, IgG, low affinity IV)
- Il10 (interleukin 10)
